Organism: Homo sapiens
Source: miEAA, miRTarBase mature

microRNAs (4):
- hsa-miR-335-5p
- hsa-miR-5587-5p
- hsa-miR-101-3p
- hsa-miR-580-5p

microRNA set: LRCH2
